Set: FAD
Species: Homo sapiens
Database: Harmonizome dataset HMDB Metabolites of Enzymes
Description: A flavin adenine dinucleotide that has formula C27H33N9O15P2. (Chemical Entities of Biological Interest Ontology, CHEBI_16238)
Link: http://www.hmdb.ca/metabolites/HMDB01248
Set type: metabolite
Association: protein-metabolite associations by manual literature curation
Measurement: association by literature curation

Genes (160):
ACAD8, ACAD9, ACADL, ACADM, ACADS, ACADSB, ACADVL, ACOX1, ACOX2, ACOX3, ACOXL, AGPS, AIFM1, AIFM2, AIFM3, ALDH1A1, ALDH1A2, AOX1, APP, BLVRB, CHDH, COQ6, COXFA4, COXFA4L2, CRY1,
CRY2, CYB5R1, CYB5R2, CYB5R3, CYB5R4, CYB5R5, CYBB, D2HGDH, DAO, DDO, DHCR24, DHODH, DLD, DMGDH, DPYD, DUOX1, DUOX2, DUS1L, DUS2, DUS3L, DUS4L, ENPP1, ENPP3, ERO1A, ERO1B,
ETFA, ETFB, ETFDH, FDXR, FLAD1, FMO1, FMO2, FMO3, FMO4, FMO5, FMO6P, FOXRED1, FOXRED2, GCDH, GFER, GPD2, GSR, HMOX1, HMOX2, IL4I1, IVD, KDM1A, KDM1B, KMO, L2HGDH,
LDHD, MAOA, MAOB, MICAL1, MICAL2, MICAL3, MTHFR, MTO1, MTR, MTRR, NDOR1, NDUFA1, NDUFA10, NDUFA11, NDUFA12, NDUFA13, NDUFA2, NDUFA3, NDUFA5, NDUFA6, NDUFA7, NDUFA8, NDUFA9, NDUFAB1, NDUFB1,
NDUFB11, NDUFB2, NDUFB3, NDUFB4, NDUFB5, NDUFB7, NDUFB9, NDUFC2, NDUFS1, NDUFS2, NDUFS3, NDUFS4, NDUFS5, NDUFS6, NDUFS7, NDUFS8, NDUFV1, NDUFV2, NOS1, NOS2, NOS3, NOX1, NOX3, NOX4, NOX5,
NQO1, NQO2, OXNAD1, PAOX, PCYOX1, PCYOX1L, PDP2, PIPOX, POR, PPOX, PRODH, PRODH2, PYROXD1, QSOX1, QSOX2, RETSAT, RNLS, SARDH, SC5D, SDHA, SDHB, SDHC, SDHD, SMOX, SQLE,
SQOR, STEAP1, STEAP2, STEAP3, STEAP4, TKFC, TXNRD1, TXNRD2, TXNRD3, XDH
